ZBTB7A (zinc finger and BTB domain containing 7A)
Homo sapiens, ChIP-Atlas target genes

Method: ChIP-seq peaks within 1 kb of the transcription start site, averaged over public experiments; at most 1,000 genes are listed

Genes ranked by mean peak score (1000):
PELP1, ASPSCR1, RPS8, YPEL5, CIB2, TMEM198, CHPF, CXXC1, SRF, LTV1, ZNF582, TNFAIP1, IFT20, RNF14, POLG, FAF2, COX20, LRRC61, ACTR3C, KPNA5, SNRPE, CYP51A1, TEX10, SLC12A4, CDC42EP2,
FBXW8, FCSK, DZIP3, CIP2A, FXYD3, WDR37, RTN4, TMEM263, ASB1, DOT1L, ADRM1, TRAF4, HNRNPR, RNF216, DHX36, INTS7, DTL, C14orf119, ACIN1, TPH2, HEBP2, PRKACB, MRPL39, SSBP3, TADA3,
ARPC4-TTLL3, ARPC4, ATP6V0A1, ZNF623, POP7, CDC27, TPGS1, REX1BD, ASXL1, RHOT1, HEXA, PSMD11, CKAP2L, HERC1, IPO8, MTRES1, TSEN54, CASKIN2, MYC, DPY19L4, ZBTB34, DPY19L3, METTL14, MPC2, DCAF6,
PABPC4, ZNF655, FAAP20, ST3GAL5, GINS1, DUSP1, SKI, PRXL2B, ELOA, ATP11A, TZMP1, PYM1, RPAIN, NUP88, HUS1, TMEM44, ZNF639, AXDND1, IDH1, NMT1, DCAKD, MAT2A, ZNF526, DEDD2, CDC5L,
OARD1, NFYA, MTA2, USP8, NAA40, C14orf93, GTF2IRD2B, AZIN1, SLC38A10, TIMM50, CEBPB, BBS12, TMEM38A, SMIM7, ATG14, NIPSNAP2, VCF1, MTNAP1, PLCD3, ACBD4, NBPF1, CTXN1, ZSCAN31, FAM3C, IQGAP2,
DARS1, ZSCAN12, UBE2E3, TUBB2A, LMNB1, ST3GAL2, AP5Z1, NYAP1, BRAF, TMEM35B, UBE2V2, RABL3, GTF2E1, GCH1, MRPS33, PCID2, CUL4A, CEBPG, MARK2, MTRR, FASTKD3, ANKRD52, IL1R1, RUFY2, GMNN,
GOPC, ZNF746, ELOVL2, CCDC43, MND1, RAB23, SLC29A2, ZNF564, ANP32B, SFT2D2, THYN1, ACAD8, COMMD5, GTF2IRD2, JRK, SEC22C, NKTR, C22orf39, WWOX, CAMTA2, SYF2, ARHGEF7, FAM20B, USP32, BLOC1S5,
PNISR, LRCH3, RPLP0, TFR2, TBX6, USP12, RBM26, CHST10, R3HCC1, PTGR2, PHYKPL, TRIM35, PTK2B, AFF4, WIPI2, PDE4C, KIF1B, IL27RA, ANAPC11, ALYREF, CCDC71, C6orf136, N4BP2, PRR3, GNL1,
TP53RK, REEP5, DNAJB2, ZC3H6, TUBA1B, KMT2B, ESPL1, NFE2L2, FILIP1L, FOXO6, ENSA, DEAF1, RNF214, REPS1, PCSK7, G3BP1, BCL2L13, PRDM15, KCNH1, ARHGEF10, SMIM8, SPAG7, RAD51D, C12orf57, CBS,
SMTN, HTRA2, NABP2, SOCS1, EEF1AKMT2, GTF2A1, GRIPAP1, ERCC4, ABT1, EPM2A, CNPPD1, MAK, RIPK2, PHLDA2, KCTD2, ATP5PD, ZNF554, MTFR1, CTNNB1, TMEM80, TMEM64, SLC25A40, DBF4, CBLL1, LOC102724560,
C6orf89, CERCAM, BCL2L1, DYNLT1, TGFBR1, NUDT17, SLC25A6, DCAF10, ATF4, FOXN2, SMARCD1, REV3L, SLC43A2, HMBS, CIZ1, ANK1, NCAPH, VASP, YWHAQ, FDX1, EPB41L2, CLTCL1, RGS9, ELAPOR2, NUCKS1,
MAF1, EML2, LEPROTL1, PIK3CB, CRACR2A, GAMT, EIF4G3, DUSP14, REL, CCNJ, INAFM2, EGR1, CYB5R4, SHC1, CKS1B, ELP5, CTDNEP1, DNAJC28, SUSD1, ZKSCAN2, VIRMA, B4GALT5, CILK1, NKIRAS2, DNAJC7,
KDM3A, ZFTA, GSTP1, ACADM, KATNBL1, COA8, BAG5, MRPL23, AP3M1, ADK, LRP6, CAPNS1, NCOA2, MANEA, PDP2, AFTPH, ZNF217, ACBD3, LRRCC1, SIAH1, SPMIP4, GPR137, QSOX2, FBXL12, FBXL19,
CXCL2, HPCAL1, TMEM179B, CHKA, DMPK, RAB11FIP3, GABBR1, TP53BP1, NT5C, ARK2N, ABCB10, GBA1, LZTS3, ADAMTS7, SRCIN1, SLC27A4, RNF2, PTBP3, NME2, CD63, UNKL, FTH1, SLC71A3P, PTCD2, MRPS27,
DNMBP, PIGH, QSER1, ZBTB37, PSMD6, U2AF2, RBM42, FLNB, WDR41, FBXO42, SDCBP, FBXO17, PXT1, KCTD20, LUC7L, GABRD, PLK4, C15orf61, PABPC1, NCOA3, RAB5A, EFHB, GPSM2, CXCL3, ERLEC1,
ASB3, KIF14, SNX9, MLLT11, CDC42SE1, CSKMT, C11orf98, TAF9, RAD17, PLEKHG2, AK6, HIKESHI, PTTG1IP, FBXO31, HDAC2, KCTD15, ATP7B, ALG11, CMTM3, RPS6KA1, HOOK2, ESCO1, H2BC17, H2AC17, CRKL,
MIB2, ESRRA, NHSL3, TMEM242, ZNF180, SERBP1, ROCK2, VARS1, NPPB, UBE2Q2, RASL11A, KEL, IQUB, DNAJC1, NRDE2, TRAPPC3, JUP, SOS1, EEA1, MRPL40, MAD2L1BP, HIRA, YTHDF2, GTPBP2, LYST,
SLC71A2, CDC37, MARCHF4, EXT1, SH2B1, RERE, TIMM17A, MAP7D1, ITPA, TBCC, BICRAL, HTR1D, CUX1, BRWD1, HNRNPA2B1, CBX3, RAB11A, SELENOH, YWHAE, LMNA, KHDC1, C1QTNF6, HPS6, AHNAK, BANP,
ADPGK, SIK2, TBPL1, INPP4A, VPS45, C16orf46, AIP, RPL28, ZHX3, CHKB, NEDD4L, GPATCH8, STAG1, GABARAPL2, PPIP5K2, GIN1, DTX2, DDAH2, CUTA, DRG1, CRABP2, PIGW, MYO19, ARL2, DMTF1,
BNIP1, ROM1, EML3, LACTB, ELK4, HLCS, DNMT3A, AK3, KLC2, SGSM3, BTNL10P, LSM2, SF3B1, LIG3, PROS1, WWC2, CLN3, VCP, OXR1, SESN1, CRB1, ZNF316, SPATA24, ATXN7L2, E2F3,
ZNF529, NOLC1, CCDC174, LMAN2L, CAPZA2, ZSCAN25, TATDN3, NSL1, DRC4, DBNDD1, CEP57L1, ADI1, MDM2, HMGCL, TNFRSF13C, MAPK1, ARRB1, RIPOR3, TRRAP, EFCAB13, ORC2, TRMT11, SEC14L1, PDIA6, ABHD3,
TMC6, SLC35D1, NOXA1, SLC35B2, STOM, PANX1, METTL8, DCAF17, VPS72, PHIP, CCDC91, TSG101, WDR26, MIOS, SNX33, TAS1R1, NOL9, PRKRA, PJVK, SCPEP1, SLX9, POLR2J3, CCNC, BCAT2, RANBP9,
PHF10, ARMC8, TFB1M, SGK1, BRSK2, ADNP2, CCDC138, CCDC88A, PDE4A, TAF1B, CEP43, MIF, MED23, FNDC5, CYRIB, CCDC61, ETV1, MISO1, BMP2K, STIM2, SMIM15, CRACR2B, LUC7L2, HEMK1, PKIA,
STARD3NL, CLASP2, ADD1, MAD2L1, PRDX1, ASMTL, HYCC1, SMURF1, CCDC42, ZBTB42, UBQLN4, LAMTOR2, POLR2M, BAG6, RAP2B, SMPD2, PPIL6, PHF19, DFFA, WDR59, TRAM1, CKAP2, CLK2, TLE5, VPS37C,
PRSS27, WRNIP1, SLC1A4, BCL7B, STAMBP, MRPS2, PIERCE1, ZNF786, SAMD13, ZNF398, POGLUT3, UBC, APEH, ZNF821, KSR1, SLC1A5, RAB3A, FANCC, TMPO, VWA7, CDCA8, AIRIM, ALG9, BMP1, TTL,
SMPD4, MZT2B, NDUFS8, GPAT4, STAT5B, NASP, EZR, MYLIP, CANT1, MRPL28, AGTRAP, SNAP47, JMJD4, TMEM245, UBR1, TRIM33, VCL, ASF1B, MAP3K10, SLC25A4, BTF3L4, RMDN2, RELT, APH1B, LRRC37B,
HFM1, MAT2B, ZBTB39, USP4, MPZL3, IGF2BP3, WBP2, PCM1, LATS1, ING3, CHCHD3, ZNF22, BLTP1, WASHC1, TRAPPC5, GPR3, RAD52, TCAIM, ZNF391, EXOC7, SNX18, MYO6, YWHAG, TRMT2A, RANBP1,
NDUFAF4, KLHL32, PSMG1, LDAH, XPOT, DUSP22, ETV3, TRIT1, SPOP, WNK4, MRPL41, ZMYM1, ZNF322, SLC16A1, FLT3LG, SMARCD2, HES6, HPN, C19orf48P, CSTB, ARID1B, UBFD1, EARS2, ZFAND6, PRDM2,
CACFD1, ZFYVE16, IDUA, SERTAD2, NBEAL2, HPCA, FBXO48, APLF, ANP32E, MATCAP2, ZBTB33, NDUFS1, EEF1B2, SKIL, PLPBP, SMG7, MYL6B, ANKRD13D, TANGO6, SPATA9, RHOBTB3, CCDC71L, SLC25A22, TDG, CCDC57,
PDCD4, KBTBD3, AASDHPPT, PGBD1, ERCC2, POFUT1, PLAGL2, ZDHHC17, INTS15, DNAAF9, USP10, GABPB2, WDR12, MZT2A, CARF, ZNF500, FNIP1, NDUFAF6, TOR4A, MTF2, MSANTD3, TGIF1, ING2, ZFP91, FMC1-LUC7L2,
FMC1, PTGER1, NR6A1, GEMIN4, TTC39A, SDHAF2, CPSF7, GDF15, OSBPL9, FERMT3, TEDC1, ST6GALNAC6, DPP9, JADE2, DPF1, TMBIM4, PJA2, SAMD1, UFL1, TNKS2, DYNLT2, ERMARD, NR4A1, ARMC9, FLOT2,
ZNF446, CTDP1, SET, SLC25A19, LRRC37A3, BLVRB, TESK1, MAP4K3, TRPC4AP, KEAP1, CCNI, PRMT1, RUFY3, TMEM94, C11orf86, MAP1S, ADAMTSL4, POLDIP3, PLPPR3, SMYD2, CUL1, GARS1, POLR2J, GCLC, RRM2,
PRPF40B, ALDH2, ACYP2, KCNJ4, MEX3A, ZCCHC4, ZNF425, YARS1, S100PBP, ITPR2, DYNLL1, MC1R, CHD2, COQ10B, YAF2, STXBP5, NUS1, CISD3, SPATA1, GNG5, CAPN1, AKAP19, DIP2B, KDM1A, GGA1,
FER, FABP6, ACTR1B, SERTAD1, SMIM13, C1orf174, NFKBIL1, ATP6V1G2, UGP2, ZNF846, INTS9, HMBOX1, PHF21A, UPF3A, SUPT20H, SPI1, FBXO3, OVCA2, NRSN2, ADARB1, MOV10, TMEM120A, TMEM9, KAT2B, ZNF770,
MTFP1, ARHGEF12, PPP2CB, GRINA, RSBN1L, FAM171A2, CORO2A, KLHL23, HIPK3, SHPRH, SRSF9, PAF1, RABGGTA, UIMC1, RPS21, RBM4B, LYPLA1, RPL10A, RBM7, C11orf71, CLIP1, IMMP2L, STAU2, ZNF160, PIK3R2,
PRTFDC1, LYRM9, QKI, DSN1, ZCWPW2, AZI2, RLIG1, APH1A, SIRT5, TBC1D2B, ATF3, PAK4, SYDE2, CAPN7, PLEC, NUDT3, EIF4EBP1, OSBPL7, ZHX1-C8orf76, ZHX1, PPP1R35, SRD5A3, MAPRE1, SASS6, IER3,
ANO6, LARP4B, TEX22, SH2B3, SERPINB9, USP33, TIGD6, LCA5, HMGXB3, CFAP418, ABCB8, CNKSR3, RNF213, INTS12, GSTCD, MTMR2, TWSG1, DNAAF2, SPATC1L, SETDB1, RBL1, PNPLA7, RILPL1, USP1, CRYM,
TCF3, SNX3, NFE2, CACNB3, STX6, SLC25A23, CBX4, RDX, TMEM192, UBA6, PEAK1, HMG20A, DCAF5, TMEM41A, PLCL2, PRAME, IVNS1ABP, PRICKLE4, FRS3, CBX2, TSLIG2, ZBTB11, BAIAP2, CHMP2B, ZNF436,
HBQ1, RFX1, TENT5C, SLC39A13, CHMP1B, MLLT10, CDC42BPA, AXL, TMPPE, GLB1, RAB9A, NUP54, MRAP2, TSNAX, CNN2, ALAD, TMEM219, NTPCR, HSDL1, DNAAF1, WDR48, SCN11A, SUPT3H, ANKRD36, ZNF385A,
MELTF, ARHGEF2, PRR5, GSK3B, RUVBL1, SUN1, PYROXD1, MXD3, RAB11FIP2, AP3S1, GAA, CCDC150, RPL37, MYH7B, GSS, KANSL1, EPB41L5, ZNF140, SHFL, ZBTB17, THUMPD3, NAPB, ATXN1L, RPL3, PTBP2
